Organism: Homo sapiens
Source: LncTarD

Positively regulated targets (1):
- FN1 (fibronectin 1): Esophagus squamous cell carcinoma, ceRNA(miR-200b-3p), cell proliferation(+);cell invasion(+);cell migration(+); PMID 31512786

Regulator (lncRNA or gene): lnc-ABCA12-3
